# GO0019534 toxin transporter activity

Organism: Mus musculus
Source: miEAA, miRWalk GO mature

microRNAs (5):
- mmu-miR-136-5p
- mmu-miR-24-3p
- mmu-miR-33-5p
- mmu-let-7b-5p
- mmu-miR-19b-3p
